Gene list: Cowpox virus CPXV213 protein (gene: CPXV213 CDS)
Species: Homo sapiens
Database: Enrichr library Virus-Host PPI P-HIPSTer 2020
Set type: human proteins that interact, or are predicted to interact, with a virus or viral protein
Resource: http://phipster.org/

Genes (259):
A8MQB9, A8MYG8, ABTB1, ABTB2, ABTB3, ACAP1, ACAP2, ACAP3, ACBD6, AGAP1, AGAP2, AGAP3, AGAP4, AGAP5, AGAP7P, ANK1, ANK2, ANK3, ANKAR, ANKDD1A, ANKDD1B, ANKEF1, ANKFY1, ANKHD1, ANKIB1,
ANKK1, ANKLE1, ANKLE2, ANKMY1, ANKMY2, ANKRA2, ANKRD1, ANKRD10, ANKRD11, ANKRD12, ANKRD13A, ANKRD13B, ANKRD13C, ANKRD16, ANKRD17, ANKRD18A, ANKRD18B, ANKRD19P, ANKRD2, ANKRD20A1, ANKRD20A2P, ANKRD20A3P, ANKRD20A4P, ANKRD20A5P, ANKRD20A8P,
ANKRD22, ANKRD23, ANKRD24, ANKRD26, ANKRD26P1, ANKRD27, ANKRD28, ANKRD29, ANKRD30A, ANKRD30B, ANKRD31, ANKRD33, ANKRD33B, ANKRD34A, ANKRD34B, ANKRD34C, ANKRD35, ANKRD36, ANKRD36B, ANKRD36C, ANKRD37, ANKRD39, ANKRD40, ANKRD42, ANKRD44,
ANKRD46, ANKRD49, ANKRD50, ANKRD52, ANKRD53, ANKRD54, ANKRD55, ANKRD6, ANKRD60, ANKRD61, ANKRD62, ANKRD63, ANKRD65, ANKRD66, ANKRD7, ANKRD9, ANKS1A, ANKS1B, ANKS3, ANKS4B, ANKS6, ANKZF1, ASAP3, ASB1, ASB10,
ASB11, ASB12, ASB13, ASB14, ASB15, ASB16, ASB18, ASB2, ASB3, ASB4, ASB5, ASB6, ASB7, ASB8, ASB9, ASPG, ASZ1, BANK1, BARD1, BCL3, BCOR, BCORL1, CAMTA1, CAMTA2, CASKIN1,
CASKIN2, CASP3, CASP7, CDKN2A, CDKN2B, CDKN2C, CDKN2D, CLIP3, CLPB, CTTNBP2, DAPK1, DGKZ, DZANK1, EHMT1, EHMT2, ESPN, ESPNL, FANK1, FEM1A, FEM1B, FEM1C, GABPA, GABPB1, GABPB2, GATA6,
GIT2, GLS, GLS2, GPANK1, GRK1, HACE1, HECTD1, IBTK, ILK, INVS, KANK1, KANK2, KANK3, KANK4, KIDINS220, KRIT1, LIMS2, MELK, MIB1, MIB2, MID1, MINK1, MPHOSPH8, MTPN, MYO16,
NFKB1, NFKB2, NFKBIA, NFKBIB, NFKBID, NFKBIE, NFKBIL1, NFKBIZ, NOTCH1, NOTCH2, NOTCH3, NOTCH4, NUDT12, OSBPL1A, OSTF1, PAK3, PCGF6, PLA2G6, PLK1, PLK2, POTEA, POTEB, POTEB2, POTEC, POTED,
POTEE, POTEF, POTEG, POTEH, POTEI, POTEJ, POTEM, PPP1R12A, PPP1R12B, PPP1R12C, PPP1R13B, PPP1R13L, PPP1R16A, PPP1R16B, PPP1R27, PRICKLE1, PRICKLE2, PRKCD, PRKCI, PRKCQ, PRPF19, PSMD10, Q5SRD3, Q5T2P9, RAG1,
RAI14, RBPJ, RFXANK, RIPK4, RNASEL, SHANK1, SHANK3, SLF1, SNCAIP, SOWAHC, SOWAHD, TANC1, TANC2, TEX14, TNIK, TNKS, TNKS2, TNNI3K, TONSL, TRANK1, TRPA1, TRPC1, TRPC5, TRPC6, TRPV2,
TRPV6, TUBB2A, TUBB2B, TUBB6, TUBB8, UACA, USH1G, ZDHHC13, ZDHHC17
